Organism: Homo sapiens
Source: Enrichr library lncHUB lncRNA Co-Expression
Set type: genes whose expression correlates most with the named gene across public RNA-seq samples
Resource: https://amp.pharm.mssm.edu/lnchub/

Genes (100):
ABCD4, ACTRT1, AEN, AKAP3, BEND3, C13orf42, C19orf84, C19orf85, C4orf51, CLEC4D, CPEB1, CYP2R1, DCAF4L2, DDX4, DDX43, DEFB123, DMRT1, DPPA5, ERCC6L, ERVW-1, FAM124B, FAM222B, FOXE3, GABRA3, GIP,
GKAP1, GPHA2, GTSF1, HCN4, HDGFL1, HERC5, HIC2, HYAL4, IQCF1, IQCF5, KCNK13, KHDC3L, L1TD1, LUZP4, MAGEB3, MIER2, MKRN1, MSTO1, NANOG, NANOS3, NLRP9, NR6A1, NSMAF, OOEP, OR6C2,
OR7E24, OSBPL3, PHC1, PHTF2, PIF1, PIM2, POU5F1, POU5F1B, PRODH, PRR22, RAB15, RBMXL2, RBMXL3, REDIC1, RNF17, RPL10L, RPP30, RRP9, SALL4, SLC25A16, SOCS4, SPATA22, SPMIP4, SPSB2, TBPL2,
TCL1A, TCL1B, TENT5B, TMEM202, TRIML2, TUBB8, TUBB8B, USP6, UTF1, VENTX, WDHD1, WDR62, ZAN, ZFP42, ZNF138, ZNF492, ZNF534, ZNF610, ZNF676, ZNF705B, ZNF705D, ZNF705G, ZNF716, ZNF875, ZNF99

Gene set: LINC02406
